Conventional dendritic cell 1(cDC1), Liver, Hepatocellular Carcinoma
Homo sapiens, CellMarker 2.0

Papers: Understanding initiation and progression of hepatocellular carcinoma through single cell sequencing. Biochimica et biophysica acta. Reviews on cancer 2022 (PMID 35304295)
Tissue: Liver
Condition: Hepatocellular Carcinoma

Marker genes (3):
- CADM1 (cell adhesion molecule 1): review (PMID 35304295)
- XCR1 (X-C motif chemokine receptor 1): review (PMID 35304295)
- CLEC9A (C-type lectin domain containing 9A): review (PMID 35304295)
